# ZFX (zinc finger protein X-linked)

Organism: Homo sapiens
Source: ChEA3 tissue library, other lower GI
Content: genes co-expressed with the factor in samples of this tissue

Co-expressed genes (300):
MED13 LTN1 CLOCK LATS1 BRAF RLIM XPO4 EPC2 RASA1 RC3H1 MAP3K7 UBR3 AFF4 TMED8 MKLN1 PLEKHA8 LNPEP NHLRC2 FBXO30 DIS3 IPO11 SNX13 PIK3CA WDR36 AKAP11
PDS5A AHCTF1 ITCH TRAPPC11 ZBTB11 ZNF12 SMAD4 ZFP28 MAP3K2 TENT2 RAB3GAP2 CAMSAP2 SP3 CHD1 UBA6 PIK3C2A AQR STAG1 FHIP2A UBR1 ICE1 SMCHD1 ATF2 MARCHF7 RBM27
ZNF780B ZBTB44 TPP2 KPNA4 RC3H2 RB1CC1 UBE4A NCBP1 PHC3 VCPIP1 BLTP3B PRKD3 DYRK1A ATP11C ZNF148 ADAM10 STAG2 BRWD3 SCYL2 TASOR UBE3A ZZZ3 TOPBP1 ZNF644 LIN54
USP37 TNKS2 RANBP2 KLHL9 ACAP2 CAPN7 SPAG9 MIB1 STRN HSPA13 DCUN1D1 MON2 TRIM23 VPS54 CANX CEP120 OPA1 BMPR2 ATP7A WWC2 HECTD1 CHML G3BP1 SOS1 NCOA3
KDM6A MFN1 ZC3H11A SCFD1 PJA2 RABEP1 TMEM106B FBXL4 ZNF17 CSDE1 WASHC4 PTAR1 KLHL11 MFAP3 HCFC2 WAPL TRIM33 OSBPL8 ZBTB41 TRAPPC8 FRS2 TRIP11 PRKCI RICTOR MANEA
FNIP1 MEX3C CDC73 HAUS6 YTHDC2 WDR26 TBCEL CUL3 KLHL15 HACE1 MSL2 SLC35A5 MED23 KANSL1L USP45 PPIP5K2 RLF ZYG11B DICER1 HNRNPLL SKIC3 PCNX4 RBM12 NUP58 PPP6R3
CDK17 SMARCA5 OSBPL11 NCKAP1 ATXN7 ZNF207 TRPM7 NUFIP2 RALGAPB EIF2AK2 SNX14 MINDY3 USO1 ZNF81 RPRD1A SMARCAD1 RELCH FEM1B ZFYVE9 QSER1 RYK KTN1 LRP6 PTPN4 BTBD1
POLR2B ZNF507 ZMYM4 DENND4A AGPS YES1 NEDD1 ZNF41 FBXL3 MALT1 RNF169 NRAS SLC30A6 CACNA2D1 TRIP12 IBTK ARL5A ERCC6 CHM NMD3 FER ZNF654 KATNAL1 SLC35F5 CHUK
ATAD1 ZBTB33 JAK2 ZMYM2 RASA2 OTULIN MAP4K3 RAPGEF6 PIK3C3 HBS1L MATR3 EIF4G2 ZNF484 RFX7 DMXL1 LEMD3 PIAS2 SEC24B ZFP62 ANKIB1 RB1 CCNT1 ARID2 SLC30A7 TNKS
ARHGAP12 PRMT3 DCLRE1A TOP2B RNF138 RNF38 GPBP1 ZNF441 CUL2 GTF3C3 ADAM17 SENP6 RMP64 MAPK8 CACUL1 TMEM184C NAA25 BPNT2 KIF5B RAB22A ERBIN ATF7IP PPM1A CAND1 RPS6KC1
REST KLHL7 AP1G1 ATAD2B EPS15 ZNF146 ZNF638 BNIP2 MRPS30 BRWD1 MBTD1 DDX3X ICE2 NIN TASOR2 RAP2A PTPN11 IDE ZNF800 ARFGEF1 IPO8 YOD1 RBM12B SPAST GABPA
WDR75 CDC23 UBXN2B ZFR ZBTB1 TBL1XR1 FGD6 NFAT5 USP33 DNAJB14 FBXO38 RSPRY1 USP38 ATR SOS2 ZNF510 GUF1 NF1 NIPBL NUP133 GNA13 INTS2 PDE7A EXOC5 RNGTT
